Organism: Rattus norvegicus
Source: miEAA, GO Annotations indirect mature

microRNAs (1):
- rno-miR-1-3p

microRNA set: neuroblast migration (GO:0097402)
